Organism: Homo sapiens
Source: miEAA, GO Annotations indirect mature

microRNAs (627):
hsa-miR-6883-5p, hsa-miR-629-5p, hsa-miR-1207-5p, hsa-miR-4430, hsa-miR-122-5p, hsa-miR-6884-5p, hsa-miR-1287-3p, hsa-miR-372-5p, hsa-miR-25-3p, hsa-miR-202-5p, hsa-miR-6799-3p, hsa-miR-5680, hsa-miR-4443, hsa-miR-4729, hsa-miR-624-3p, hsa-miR-520h, hsa-miR-193b-3p, hsa-miR-5197-3p, hsa-miR-1184, hsa-miR-4257, hsa-miR-6758-5p, hsa-miR-298, hsa-miR-6894-5p, hsa-miR-4804-5p, hsa-miR-5187-3p,
hsa-miR-1909-3p, hsa-miR-221-3p, hsa-miR-98-5p, hsa-miR-548a-3p, hsa-miR-6766-5p, hsa-miR-519b-5p, hsa-miR-3975, hsa-miR-5587-5p, hsa-miR-6875-5p, hsa-miR-6128, hsa-miR-6756-5p, hsa-miR-573, hsa-miR-3135b, hsa-miR-4427, hsa-miR-196a-5p, hsa-miR-4689, hsa-miR-342-3p, hsa-miR-5011-5p, hsa-miR-182-5p, hsa-miR-6740-5p, hsa-miR-3175, hsa-miR-4537, hsa-miR-3915, hsa-miR-466, hsa-miR-1251-5p,
hsa-miR-203a-3p, hsa-miR-19a-3p, hsa-miR-3667-3p, hsa-miR-125a-3p, hsa-miR-155-5p, hsa-miR-3163, hsa-miR-148b-3p, hsa-miR-3977, hsa-miR-6801-5p, hsa-miR-2113, hsa-miR-522-5p, hsa-miR-548e-3p, hsa-miR-1205, hsa-miR-95-5p, hsa-miR-5684, hsa-miR-3120-3p, hsa-miR-361-3p, hsa-miR-3672, hsa-miR-183-5p, hsa-miR-653-3p, hsa-miR-6769a-3p, hsa-miR-6890-3p, hsa-miR-188-5p, hsa-miR-575, hsa-miR-5692a,
hsa-miR-875-3p, hsa-miR-4323, hsa-miR-6837-3p, hsa-miR-23b-3p, hsa-miR-526b-3p, hsa-miR-548j-3p, hsa-miR-8060, hsa-miR-18a-5p, hsa-miR-4680-3p, hsa-miR-4772-3p, hsa-miR-6792-3p, hsa-miR-30b-5p, hsa-miR-4756-5p, hsa-miR-199b-5p, hsa-miR-503-5p, hsa-miR-26b-5p, hsa-miR-377-3p, hsa-miR-5194, hsa-miR-6728-3p, hsa-miR-1257, hsa-miR-7703, hsa-miR-23a-3p, hsa-miR-4650-5p, hsa-miR-520g-3p, hsa-miR-548at-5p,
hsa-miR-5700, hsa-miR-1224-5p, hsa-miR-200c-3p, hsa-miR-4325, hsa-miR-216a-5p, hsa-miR-4512, hsa-miR-6886-3p, hsa-miR-548am-3p, hsa-let-7g-3p, hsa-miR-3150b-3p, hsa-miR-367-3p, hsa-miR-6879-5p, hsa-miR-888-5p, hsa-miR-17-5p, hsa-miR-7854-3p, hsa-miR-6732-5p, hsa-miR-6721-5p, hsa-miR-377-5p, hsa-miR-6755-5p, hsa-miR-6875-3p, hsa-miR-363-5p, hsa-miR-519d-3p, hsa-miR-7113-3p, hsa-miR-3180-5p, hsa-miR-769-5p,
hsa-miR-3941, hsa-miR-383-3p, hsa-miR-374a-5p, hsa-miR-4635, hsa-miR-3943, hsa-miR-374b-5p, hsa-miR-1255b-2-3p, hsa-miR-181a-5p, hsa-miR-619-5p, hsa-miR-7843-5p, hsa-miR-3609, hsa-miR-1185-2-3p, hsa-miR-145-5p, hsa-miR-483-3p, hsa-miR-519a-5p, hsa-miR-371b-5p, hsa-miR-650, hsa-miR-1299, hsa-let-7b-5p, hsa-miR-6504-3p, hsa-miR-4797-5p, hsa-miR-129-5p, hsa-miR-1972, hsa-miR-4999-3p, hsa-miR-409-5p,
hsa-miR-520c-3p, hsa-let-7c-5p, hsa-miR-7151-3p, hsa-miR-3159, hsa-miR-520g-5p, hsa-miR-409-3p, hsa-miR-4465, hsa-miR-4722-3p, hsa-miR-6851-3p, hsa-miR-6769b-5p, hsa-miR-24-3p, hsa-miR-1255a, hsa-miR-197-5p, hsa-miR-5003-5p, hsa-miR-93-5p, hsa-miR-4451, hsa-miR-1256, hsa-miR-6731-5p, hsa-miR-5692c, hsa-miR-7110-5p, hsa-miR-194-3p, hsa-miR-6747-3p, hsa-miR-6880-5p, hsa-miR-125b-5p, hsa-miR-541-3p,
hsa-miR-762, hsa-miR-197-3p, hsa-miR-1273h-5p, hsa-miR-656-5p, hsa-miR-125a-5p, hsa-miR-96-5p, hsa-miR-6086, hsa-miR-224-5p, hsa-miR-548c-3p, hsa-miR-301b-5p, hsa-miR-4446-3p, hsa-miR-942-3p, hsa-miR-33a-3p, hsa-miR-6829-3p, hsa-miR-302d-3p, hsa-miR-608, hsa-miR-216a-3p, hsa-miR-26a-1-3p, hsa-miR-548f-3p, hsa-miR-423-3p, hsa-miR-3145-5p, hsa-miR-6083, hsa-miR-4282, hsa-miR-6749-3p, hsa-miR-19a-5p,
hsa-miR-6734-3p, hsa-miR-3690, hsa-miR-3126-5p, hsa-miR-6864-3p, hsa-miR-7108-5p, hsa-miR-5586-3p, hsa-miR-1229-5p, hsa-miR-6797-5p, hsa-miR-192-5p, hsa-miR-5001-5p, hsa-miR-3155a, hsa-miR-6834-5p, hsa-miR-4436b-3p, hsa-miR-141-5p, hsa-miR-425-5p, hsa-miR-520a-5p, hsa-miR-2278, hsa-miR-5692b, hsa-miR-501-5p, hsa-miR-7844-5p, hsa-miR-587, hsa-miR-518f-5p, hsa-miR-181c-5p, hsa-miR-29b-3p, hsa-miR-148a-3p,
hsa-miR-1321, hsa-miR-30c-5p, hsa-miR-3147, hsa-miR-3158-5p, hsa-miR-548ae-3p, hsa-miR-190a-3p, hsa-miR-296-3p, hsa-miR-4498, hsa-miR-1304-5p, hsa-miR-7845-5p, hsa-miR-4789-3p, hsa-miR-4659b-3p, hsa-miR-491-5p, hsa-miR-548x-3p, hsa-miR-6745, hsa-miR-6775-3p, hsa-miR-181b-5p, hsa-miR-8071, hsa-let-7f-2-3p, hsa-miR-634, hsa-miR-186-3p, hsa-miR-519c-5p, hsa-miR-6785-5p, hsa-miR-5571-5p, hsa-miR-1255b-5p,
hsa-miR-3613-3p, hsa-miR-3115, hsa-miR-371a-5p, hsa-miR-516b-3p, hsa-miR-324-3p, hsa-miR-4262, hsa-miR-3616-5p, hsa-miR-301a-3p, hsa-miR-545-3p, hsa-miR-7159-5p, hsa-miR-497-5p, hsa-miR-3921, hsa-miR-193b-5p, hsa-miR-1297, hsa-miR-6858-5p, hsa-miR-586, hsa-miR-4267, hsa-miR-3612, hsa-miR-8085, hsa-miR-3186-3p, hsa-miR-616-5p, hsa-miR-523-5p, hsa-miR-4524b-5p, hsa-miR-29a-3p, hsa-miR-1265,
hsa-miR-651-5p, hsa-miR-4676-5p, hsa-miR-4674, hsa-miR-5008-5p, hsa-miR-5697, hsa-miR-4259, hsa-miR-623, hsa-miR-525-5p, hsa-miR-938, hsa-miR-4645-5p, hsa-miR-505-5p, hsa-miR-421, hsa-miR-6129, hsa-miR-7162-5p, hsa-miR-449b-3p, hsa-miR-6780a-5p, hsa-miR-99b-3p, hsa-miR-6776-3p, hsa-miR-1914-3p, hsa-miR-5093, hsa-miR-6832-5p, hsa-miR-7152-3p, hsa-miR-301a-5p, hsa-miR-212-3p, hsa-miR-30d-5p,
hsa-miR-21-5p, hsa-miR-4670-3p, hsa-let-7e-5p, hsa-miR-6743-5p, hsa-miR-218-5p, hsa-miR-335-5p, hsa-miR-4789-5p, hsa-miR-5693, hsa-miR-144-3p, hsa-miR-10b-5p, hsa-miR-513a-3p, hsa-miR-3689c, hsa-miR-1246, hsa-miR-548ar-3p, hsa-miR-942-5p, hsa-miR-103a-3p, hsa-miR-8066, hsa-miR-3154, hsa-miR-5193, hsa-miR-6507-5p, hsa-miR-9-5p, hsa-miR-10a-5p, hsa-miR-641, hsa-miR-23c, hsa-miR-143-3p,
hsa-miR-302b-3p, hsa-miR-138-5p, hsa-miR-27a-3p, hsa-miR-6769a-5p, hsa-miR-5585-5p, hsa-miR-3157-3p, hsa-miR-1247-3p, hsa-miR-6752-5p, hsa-miR-3940-5p, hsa-miR-7977, hsa-miR-596, hsa-miR-6825-5p, hsa-miR-15b-5p, hsa-miR-1226-5p, hsa-miR-6838-5p, hsa-miR-1233-5p, hsa-miR-198, hsa-miR-3184-5p, hsa-miR-4524a-5p, hsa-miR-3191-5p, hsa-miR-502-5p, hsa-miR-6505-5p, hsa-miR-4733-3p, hsa-miR-5590-5p, hsa-miR-6867-3p,
hsa-miR-4468, hsa-miR-4474-5p, hsa-miR-548ah-3p, hsa-miR-326, hsa-miR-6866-3p, hsa-miR-4685-3p, hsa-let-7f-1-3p, hsa-miR-6855-5p, hsa-miR-410-3p, hsa-miR-4467, hsa-miR-6795-3p, hsa-miR-1249-5p, hsa-miR-6089, hsa-miR-6842-5p, hsa-miR-3165, hsa-miR-20b-5p, hsa-miR-424-5p, hsa-miR-433-5p, hsa-miR-629-3p, hsa-let-7a-2-3p, hsa-miR-1279, hsa-miR-146a-5p, hsa-let-7a-3p, hsa-miR-130a-5p, hsa-miR-4673,
hsa-miR-4796-3p, hsa-miR-485-5p, hsa-miR-4292, hsa-miR-6872-3p, hsa-miR-195-5p, hsa-miR-150-5p, hsa-miR-1266-3p, hsa-miR-6765-5p, hsa-miR-3132, hsa-miR-6778-3p, hsa-miR-4784, hsa-miR-548ah-5p, hsa-miR-372-3p, hsa-miR-4448, hsa-miR-486-3p, hsa-miR-346, hsa-miR-30a-5p, hsa-miR-7-5p, hsa-miR-4287, hsa-miR-412-3p, hsa-miR-520c-5p, hsa-miR-133a-3p, hsa-miR-6736-3p, hsa-miR-1306-5p, hsa-miR-6837-5p,
hsa-miR-3617-5p, hsa-miR-4272, hsa-miR-106a-3p, hsa-miR-498-5p, hsa-miR-518e-5p, hsa-miR-128-3p, hsa-miR-660-3p, hsa-miR-3671, hsa-miR-92b-3p, hsa-miR-4786-5p, hsa-miR-455-5p, hsa-miR-520e-3p, hsa-miR-4777-5p, hsa-miR-6780b-3p, hsa-miR-329-3p, hsa-miR-1277-5p, hsa-miR-548p, hsa-miR-3925-3p, hsa-miR-6873-5p, hsa-miR-493-3p, hsa-miR-3170, hsa-miR-518d-5p, hsa-miR-3919, hsa-miR-486-5p, hsa-miR-3679-3p,
hsa-miR-3681-3p, hsa-let-7b-3p, hsa-miR-3606-3p, hsa-miR-7976, hsa-miR-5683, hsa-miR-4308, hsa-miR-124-3p, hsa-miR-2115-5p, hsa-miR-4304, hsa-miR-215-5p, hsa-miR-3651, hsa-miR-4667-3p, hsa-miR-363-3p, hsa-miR-1227-3p, hsa-miR-6735-5p, hsa-miR-1976, hsa-miR-4435, hsa-miR-423-5p, hsa-miR-513c-3p, hsa-miR-484, hsa-miR-6513-3p, hsa-miR-216b-3p, hsa-miR-548l, hsa-miR-6826-3p, hsa-miR-6516-5p,
hsa-miR-3688-3p, hsa-miR-373-3p, hsa-miR-548az-3p, hsa-miR-3652, hsa-miR-4711-5p, hsa-miR-6770-3p, hsa-miR-369-3p, hsa-miR-222-3p, hsa-miR-6778-5p, hsa-miR-1911-3p, hsa-miR-8067, hsa-miR-654-5p, hsa-miR-520a-3p, hsa-miR-3688-5p, hsa-miR-3677-5p, hsa-miR-302e, hsa-miR-4496, hsa-miR-30b-3p, hsa-miR-106a-5p, hsa-miR-3179, hsa-miR-3658, hsa-miR-6793-5p, hsa-miR-362-3p, hsa-miR-6753-5p, hsa-miR-455-3p,
hsa-miR-5582-3p, hsa-miR-4763-3p, hsa-miR-1-3p, hsa-let-7g-5p, hsa-miR-6779-5p, hsa-miR-320a-3p, hsa-miR-6791-3p, hsa-miR-6722-3p, hsa-miR-6727-3p, hsa-miR-1913, hsa-miR-4755-3p, hsa-miR-4721, hsa-miR-4510, hsa-miR-6856-5p, hsa-miR-1587, hsa-miR-4313, hsa-miR-520b-3p, hsa-let-7a-5p, hsa-miR-302c-3p, hsa-miR-4764-5p, hsa-miR-6133, hsa-miR-204-5p, hsa-miR-130b-5p, hsa-miR-4651, hsa-miR-337-3p,
hsa-miR-4288, hsa-miR-6127, hsa-miR-548n, hsa-miR-6882-5p, hsa-miR-922, hsa-miR-4474-3p, hsa-miR-6738-5p, hsa-miR-1185-5p, hsa-miR-1915-5p, hsa-miR-4691-5p, hsa-miR-1231, hsa-miR-3679-5p, hsa-miR-5010-3p, hsa-miR-6858-3p, hsa-let-7c-3p, hsa-miR-505-3p, hsa-miR-133b, hsa-miR-1291, hsa-miR-4507, hsa-miR-6841-3p, hsa-miR-3620-5p, hsa-miR-6081, hsa-miR-29c-3p, hsa-miR-199a-5p, hsa-miR-6130,
hsa-miR-30e-5p, hsa-miR-6770-5p, hsa-miR-3160-5p, hsa-miR-874-3p, hsa-miR-1289, hsa-miR-3065-3p, hsa-miR-6799-5p, hsa-miR-149-3p, hsa-miR-4659a-3p, hsa-miR-6791-5p, hsa-miR-1468-3p, hsa-miR-520d-3p, hsa-miR-1226-3p, hsa-miR-7106-5p, hsa-miR-98-3p, hsa-miR-3188, hsa-miR-5009-3p, hsa-miR-4632-5p, hsa-miR-29a-5p, hsa-miR-3185, hsa-miR-20a-5p, hsa-miR-99a-5p, hsa-miR-8485, hsa-miR-4475, hsa-miR-4739,
hsa-miR-519d-5p, hsa-miR-6838-3p, hsa-miR-543, hsa-miR-32-5p, hsa-miR-516a-3p, hsa-miR-107, hsa-miR-6887-3p, hsa-miR-3173-5p, hsa-miR-1224-3p, hsa-miR-744-5p, hsa-miR-34a-5p, hsa-miR-4728-5p, hsa-miR-3155b, hsa-miR-373-5p, hsa-miR-92a-3p, hsa-miR-1910-5p, hsa-miR-580-5p, hsa-miR-129-1-3p, hsa-miR-106b-5p, hsa-miR-632, hsa-miR-548aq-3p, hsa-miR-26a-5p, hsa-miR-4776-5p, hsa-miR-15a-5p, hsa-miR-4691-3p,
hsa-miR-19b-3p, hsa-miR-335-3p, hsa-miR-3689a-3p, hsa-miR-4492, hsa-miR-16-5p, hsa-miR-6836-3p, hsa-miR-6508-5p, hsa-miR-181d-5p, hsa-miR-4505, hsa-miR-3689b-3p, hsa-miR-4780, hsa-miR-4685-5p, hsa-miR-92a-2-5p, hsa-miR-6754-3p, hsa-miR-4653-5p, hsa-miR-5787, hsa-miR-2467-5p, hsa-miR-328-3p, hsa-miR-4709-3p, hsa-miR-1185-1-3p, hsa-miR-548aj-3p, hsa-miR-3152-5p, hsa-miR-3940-3p, hsa-miR-302a-3p, hsa-miR-3619-3p,
hsa-miR-3605-5p, hsa-miR-7152-5p, hsa-miR-3655, hsa-miR-4749-3p, hsa-miR-4779, hsa-miR-4519, hsa-miR-4710, hsa-miR-6787-3p, hsa-miR-1304-3p, hsa-miR-17-3p, hsa-miR-4437, hsa-miR-31-5p, hsa-miR-877-3p, hsa-miR-184, hsa-miR-526a-5p, hsa-miR-6890-5p, hsa-miR-4440, hsa-miR-8064, hsa-miR-146a-3p, hsa-miR-4688, hsa-miR-6734-5p, hsa-miR-186-5p, hsa-miR-4726-3p, hsa-miR-4643, hsa-miR-646,
hsa-miR-6842-3p, hsa-miR-603

microRNA set: negative regulation of extrinsic apoptotic signaling pathway via death domain receptors (GO:1902042)
